Phenotype: Impaired tandem gait
Species: Homo sapiens
Database: Human Phenotype Ontology gene annotations
Description: Reduced ability to walk in a straight line while placing the feet heel to toe.
Identifier: HP:0031629
Synonyms: Clumsy tandem walking
Parent terms: is a Gait disturbance

Genes with this phenotype in their diseases (14):
- ATP6AP2 (ATPase H+ transporting accessory protein 2): intellectual developmental disorder, X-linked, syndromic, Hedera type (OMIM:300423, 1/2)
- COQ5 (coenzyme Q5, methyltransferase): coenzyme q10 deficiency, primary, 9 (OMIM:619028, 3/3)
- DARS2 (aspartyl-tRNA synthetase 2, mitochondrial): Charcot-Marie-tooth disease axonal type 2LL (OMIM:621485, 2/2)
- FMR1 (fragile X messenger ribonucleoprotein 1): fragile X-associated tremor/ataxia syndrome (OMIM:300623)
- GDAP1 (ganglioside induced differentiation associated protein 1): Autosomal recessive Charcot-Marie-Tooth disease with hoarseness (ORPHA:101097, frequent)
- ITPR1 (inositol 1,4,5-trisphosphate receptor type 1): spinocerebellar ataxia type 15/16 (OMIM:606658, 1/1); spinocerebellar ataxia type 29 (OMIM:117360, 11/11)
- JAG1 (jagged canonical Notch ligand 1): Charcot-Marie-Tooth disease, axonal, Type 2HH (OMIM:619574, 1/8)
- KCNN2 (potassium calcium-activated channel subfamily N member 2): myoclonic dystonia 34 (OMIM:619724, 2/5)
- MTRFR (mitochondrial translation release factor in rescue): Combined oxidative phosphorylation defect type 7 (ORPHA:254930, frequent)
- PCDH15 (protocadherin related 15): Usher syndrome type 1F (OMIM:602083, 7/8)
- PLOD1 (procollagen-lysine,2-oxoglutarate 5-dioxygenase 1): Kyphoscoliotic Ehlers-Danlos syndrome due to lysyl hydroxylase 1 deficiency (ORPHA:1900, very rare)
- PPP2R5C (protein phosphatase 2 regulatory subunit B'gamma): Houge-Janssens syndrome 4 (OMIM:621185, 1/1)
- SLC35C1 (solute carrier family 35 member C1): Leukocyte adhesion deficiency type II (ORPHA:99843, occasional)
- TBC1D24 (TBC1 domain family member 24): familial infantile myoclonic epilepsy (OMIM:605021, 2/2)

Genes in whose patients this phenotype was looked for and not seen (1):
- ARHGAP19 (Rho GTPase activating protein 19): Charcot-Marie-Tooth disease type 2KK (OMIM:621466, 0/1)
